GO term: 3-carboxy-cis,cis-muconate cycloisomerase activity
Species: Pseudomonas aeruginosa PAO1
Database: Gene Ontology annotations
Description: Catalysis of the reaction: 2-(carboxymethyl)-5-oxo-2,5-dihydro-2-furoate = 3-carboxy-cis,cis-muconate + H+.
Identifier: GO:0047472
Parent terms: is a intramolecular lyase activity
Aspect: molecular function
Evidence codes: IEA electronic annotation

Genes annotated directly (1):
- pcaB (3-carboxy-cis,cis-muconate cycloisomerase): enables, IEA
